Disease: Embryonal Rhabdomyosarcoma 2
Species: Homo sapiens
Database: Rat Genome Database disease ontology annotations
Identifier: DOID:9008053
Synonyms: RMSE2
Parent terms: is a embryonal rhabdomyosarcoma
Evidence codes: EXP inferred from experiment; IAGP association of genotype and phenotype

Genes annotated directly (1):
- DICER1 (dicer 1, ribonuclease III): EXP from CTD; IAGP from OMIM; IAGP from ClinVar PMID:16199547; 3 more
